Set: POTEI
Species: Homo sapiens
Database: Enrichr library BioPlex 2017
Set type: proteins that physically interact with the named protein or belong to its complex
Resource: http://bioplex.hms.harvard.edu/

Genes (31):
- DTNA (dystrobrevin alpha)
- CCDC40 (coiled-coil domain 40 molecular ruler complex subunit)
- CDKL4 (cyclin dependent kinase like 4)
- EPB41L2 (erythrocyte membrane protein band 4.1 like 2)
- GC (GC vitamin D binding protein)
- CEP43 (centrosomal protein 43)
- MARCHF9 (membrane associated ring-CH-type finger 9)
- IL36R (interleukin 36 receptor)
- TMOD3 (tropomodulin 3)
- NUS1 (NUS1 dehydrodolichyl diphosphate synthase subunit)
- MYO6 (myosin VI)
- AASDHPPT (aminoadipate-semialdehyde dehydrogenase-phosphopantetheinyl transferase)
- COXFA4L2 (cytochrome c oxidase hypoxia associated subunit FA4L2)
- HADHB (hydroxyacyl-CoA dehydrogenase trifunctional multienzyme complex subunit beta)
- C20orf203 (chromosome 20 open reading frame 203)
- HSD17B3 (hydroxysteroid 17-beta dehydrogenase 3)
- POLH (DNA polymerase eta)
- TEX264 (testis expressed 264, ER-phagy receptor)
- PHACTR2 (phosphatase and actin regulator 2)
- IKZF1 (IKAROS family zinc finger 1)
- AFM (afamin)
- GGT5 (gamma-glutamyltransferase 5)
- RNASE3 (ribonuclease A family member 3)
- CYP51A1 (cytochrome P450 family 51 subfamily A member 1)
- CAP1 (cyclase associated actin cytoskeleton regulatory protein 1)
- CCDC22 (CCC complex scaffolding subunit CCDC22)
- DKK1 (dickkopf Wnt signaling pathway inhibitor 1)
- FIGNL1 (fidgetin like 1)
- SLC25A11 (solute carrier family 25 member 11)
- PIGO (phosphatidylinositol glycan anchor biosynthesis class O)
- CAP2 (cyclase associated actin cytoskeleton regulatory protein 2)
